HLA-E
Homo sapiens, miEAA, NPInter mature

microRNAs (28):
hsa-miR-125a-3p, hsa-miR-140-3p, hsa-miR-15a-3p, hsa-miR-15b-3p, hsa-miR-16-1-3p, hsa-miR-1911-3p, hsa-miR-1915-3p, hsa-miR-195-3p, hsa-miR-1972, hsa-miR-362-3p, hsa-miR-424-3p, hsa-miR-4322, hsa-miR-497-3p, hsa-miR-500a-3p, hsa-miR-500b-5p, hsa-miR-502-3p, hsa-miR-505-3p, hsa-miR-508-3p, hsa-miR-539-5p, hsa-miR-541-3p, hsa-miR-548q, hsa-miR-572, hsa-miR-579-3p, hsa-miR-589-3p, hsa-miR-654-3p,
hsa-miR-744-3p, hsa-miR-762, hsa-miR-764
